# FOXI3 (forkhead box I3)

Organism: Homo sapiens
Source: ChEA3 tissue library, osteoblast
Content: genes co-expressed with the factor in samples of this tissue

Co-expressed genes (300):
HOXD4, ABCC11, AC009336.19, TBC1D3I, RP11-231C14.4, SKINT1L, DPH1, RP11-589C21.2, RP11-386G11.11, RP13-130D24.1, RP11-255I10.1, HOXA9, GTF2IP13, SOX13, RP11-334L9.1, HOXD8, RP3-507I15.1, MTND5P11, ZNF733P, CTD-2192J16.20, RAPGEF3, RP11-436H11.1, NPIPA7, LDHAP4, CKS1BP3,
RP11-430C1.2, EVX1, ASNSP4, HMGN2P23, RP11-481E4.1, RP3-437C15.1, ASB11, HMGN2P3, SNRPFP1, RPS26P34, RP11-402P6.12, GS1-184P14.2, FGF7P1, RP11-51F16.8, FTLP10, PPP1R14BP3, AC079922.2, AC073072.7, AC243587.1, HMGN2P5, RWDD4P2, FDX1P1, ATP5MGP2, JSRP1, RP11-713H12.1,
LLNLF-176F2.1, RNASET2, HOXD3, RPL36AP15, RP11-761N21.2, RAC2, HOXD9, RP11-681N23.1, RPL18AP3, AC009302.2, AC104843.3, CTD-2342I9.1, SPTLC1P1, EEF1A1P5, EEF1A1P16, ZNF785, HMGN2P7, GAPDHP70, CTB-63M22.1, RP11-1012A1.4, CTC-512J14.7, RELN, EEF1A1P11, AC024592.12, RP11-166B2.1,
RPS20P22, AC025750.5, NIFKP2, BNIP3P1, HOXA10, OR4B2P, RHOT1P3, NPIPB3, RP11-212D19.4, RP1-140K8.3, MTATP6P1, RPS4XP11, CRTAP, RPS4XP20, UGT2B15, RPS20P24, RPL36AP39, CES1P1, RPL3P4, RP11-85G20.2, CYP2W1, PIPSL, RP11-474G23.1, GABPB2, HOXA7,
OR7E94P, EEF1A1P25, PPP2R2B, KRT18P10, TPM3P8, HYPK, RPL23AP59, NUS1P1, TMC1, SLC19A4P, KB-226F1.4, U82695.5, VN1R2, AC022210.2, RP11-192C21.1, PRSS55, AC023283.1, NPM1P5, FAM47B, RP5-961K14.2, CES2, RPS4XP8, RPL6P27, PPIAP11, MAPK3,
MTND2P9, HMGN2P38, SNRPEP4, GSTM3P2, RP11-566K11.2, TERB1, EIF4HP1, BARX2, RP11-447L10.1, CLK3, MYO18A, CRAT, CYCSP1, MTCO1P18, NRN1, NF1P11, GRHL1, PDCD1, SMARCE1P5, KCP, AC004813.1, MGST1, RPS20P2, HOXA13, DNM1P46,
RP13-198D9.4, TSPYL2, GTF2IP20, RP11-5O23.1, HOXA11, LDHAP7, LRRD1, HOXA1, PROSER3, RPS26P28, HHLA2, RP1-317E23.6, HOXA3, NDUFC2-KCTD14, HSBP1L1, IL7R, C11orf21, RP11-269C4.1, RP11-1046B16.1, RP11-641A6.5, APOBEC3C, RPL12P32, EIF4BP3, YY1AP1, ST13P12,
SRSF4, RPS4XP22, RP11-819M15.2, ARHGEF5, FEM1AP1, PSMD12P1, BARX1, EIF4BP9, AC005154.7, RP11-255B23.1, AIM2, RPS2P48, HOXD1, CTD-2244C20.1, AC108925.1, TTLL10, ITGB1P1, SNAPC1, ZNF725P, DNAAF6, ZP2, RP11-544O24.2, MAGEC1, FLJ42102, HMGB1P8,
RP11-568K15.1, EEF1A1P34, SLC43A2, IQCK, SMARCC2, IL9RP4, PARP1P1, ARHGEF34P, NBPF6, CTD-2521M24.13, XPNPEP3, YBX1P10, MBD2, RP11-330L19.1, RP11-164C12.1, CALM3, CASP8, LA16C-431H6.6, GNRHR2P1, ACTG1P9, KRTAP9-6, AP000619.6, SPDYE5, THRAP3P1, RPS26P11,
ZNF70, CALCOCO2, RP11-10F11.2, MTCYBP18, RNF222, NFIC, DMBX1, SLC7A13, AC003006.7, FTO, TNRC18P3, TCEA1P2, CH507-396I9.7, RP11-144C15.2, RP11-47I22.4, PTMAP5, RP11-641D5.1, RP11-757O6.4, KRTAP16-1, TCP1P1, TDRD12, SCNN1A, RPL23AP75, ZC3HAV1, AK2P2,
RPL26P31, NBPF9, RPS16P9, RP11-555K2.2, RP11-420O16.2, AC007383.6, OR51J1, MTARC1, AP000275.64, RP11-272G22.3, RP11-504E21.1, NKX2-2, DDX10P2, ARL11, OLA1P1, FTH1P3, CLIP3, HOXA4, LAPTM4BP2, THAP12P3, POLR2J3, RP11-159H20.3, POTEKP, ANO3, U2AF1L4,
IFI30, MYPN, AC098817.5, CTD-2014N11.1, DUXAP6, E2F6P2, MTND1P27, OR4F2P, RP11-197O8.1, RTL5, ABCD1P2, HNF1A, PRELID3BP5, EIF3FP3, MT-ND4, WTIP, RP11-234A1.1, AC092642.1, TECRP1, RILPL1, SLA2, CRIPTO, GATD1, SRGAP1, CHD3
